Organism: Homo sapiens
Source: GenCC gene-disease validity submissions

Genes (1):
- KRT74 (keratin 74): strong (autosomal dominant, Labcorp Genetics (formerly Invitae)) PMID:20346438 PMID:21188418; limited (autosomal dominant, PanelApp Australia) PMID:20346438 PMID:21188418

Disease: autosomal dominant wooly hair
Identifier: MONDO:0020717
